Disease: Herpes encephalitis
Species: Homo sapiens
Database: DisGeNET, all sources
UMLS: C0276226
Class: Disease or Syndrome

Score 0.3 or more (7):
- TLR3 (toll like receptor 3)
- UNC93B1 (unc-93B1 regulator of TLR signaling)
- TICAM1 (TIR domain containing adaptor molecule 1)
- TRAF3 (TNF receptor associated factor 3)
- TBK1 (TANK binding kinase 1)
- IRF3 (interferon regulatory factor 3)
- SNORA31 (small nucleolar RNA, H/ACA box 31)

Score 0.1 to 0.3 (6):
- CALCA (calcitonin related polypeptide alpha)
- CALCR (calcitonin receptor)
- TLR2 (toll like receptor 2)
- TLR4 (toll like receptor 4)
- STAT1 (signal transducer and activator of transcription 1)
- HYOU1 (hypoxia up-regulated 1)

Score below 0.1, mostly text-mined (29):
- TYK2 (tyrosine kinase 2)
- TRIM69 (tripartite motif containing 69)
- APOE (apolipoprotein E)
- IKBKG (inhibitor of nuclear factor kappa B kinase regulatory subunit gamma)
- ARRB2 (arrestin beta 2)
- CSF2 (colony stimulating factor 2)
- CX3CR1 (C-X3-C motif chemokine receptor 1)
- ACKR1 (atypical chemokine receptor 1 (Duffy blood group))
- CXCR3 (C-X-C motif chemokine receptor 3)
- TNC (tenascin C)
- IFNA1 (interferon alpha 1)
- IFNA13 (interferon alpha 13)
- IL6 (interleukin 6)
- IRF7 (interferon regulatory factor 7)
- LAMC2 (laminin subunit gamma 2)
- CXCL11 (C-X-C motif chemokine ligand 11)
- VWF (von Willebrand factor)
- PDE5A (phosphodiesterase 5A)
- LGI1 (leucine rich glioma inactivated 1)
- CEBPZ (CCAAT enhancer binding protein zeta)
- IRF9 (interferon regulatory factor 9)
- CNTNAP2 (contactin associated protein 2)
- IRAK4 (interleukin 1 receptor associated kinase 4)
- MAVS (mitochondrial antiviral signaling protein)
- C1QTNF4 (C1q and TNF related 4)
- IFNLR1 (interferon lambda receptor 1)
- STING1 (stimulator of interferon response cGAMP interactor 1)
- MIR155 (microRNA 155)
- CCR2 (C-C motif chemokine receptor 2)
